Organism: Homo sapiens
Source: Enrichr library Rummagene signatures
Set type: gene sets mined from supplementary tables of open-access papers
Resource: https://rummagene.com/

Labelled up (773):
AARS1, ABCC4, ABHD6, ABI3, ACAP1, ACSS3, ADA, ADAMTS4, ADAP1, ADD3, ADGRG2, ADRB3, AFAP1, AGAP2, AHCY, AK3, AKAP12, AKAP7, AKR1C1, AKR1C2, AKR1C3, AKR1C4, ALKBH1, ALX4, AMER2,
AMPD2, ANO6, ANTXR1, ANXA6, APBB1IP, APCDD1, ARFGAP3, ARHGAP15, ARHGAP17, ARHGAP19, ARHGAP25, ARHGAP30, ARHGAP4, ARHGDIB, ARHGEF18, ARHGEF6, ARMCX1, ARMCX2, ARMCX3, ARPP19, ARPP21, ASF1A, ATAD3A, ATAD3B, ATAD3C,
ATP11C, ATP1A3, ATP6V0D1, ATP8B1, ATXN1, BAG2, BAG3, BAHCC1, BARHL2, BASP1, BCAT1, BCL11B, BET1L, BICD2, BIN2, BSG, BST2, C1D, CACHD1, CACNA2D1, CACNB2, CACNB3, CAD, CADPS2, CAPN15,
CAPRIN1, CARHSP1, CARMIL2, CASP2, CAV1, CAV2, CAVIN1, CAVIN2, CAVIN3, CBFB, CBR4, CC2D2A, CCDC8, CCDC86, CCN2, CCND1, CCND3, CD2, CD247, CD38, CD3D, CD3E, CD3G, CD48, CD5,
CD53, CD7, CD84, CD96, CD99, CDC45, CDH11, CDK6, CDKN2AIP, CDKN2C, CDKN3, CDR2, CEACAM1, CEACAM5, CEACAM6, CEACAM7, CEBPZ, CENPK, CEP295, CES1, CES1P1, CFL2, CHAF1A, CHN2, CHORDC1,
CIRBP, CITED2, CKAP5, CLMP, CLVS2, CMBL, CNRIP1, CNTNAP2, COA4, COLGALT2, CORO1A, COX19, COX7A2L, CPEB2, CPNE1, CPS1, CRABP1, CRIP1, CRIP2, CRLF1, CSRP1, CTCF, CTH, CTHRC1, CTNNA1,
CTNNAL1, CTSS, CTU1, CYFIP2, CYP4F22, CYRIA, DAB1, DAB2, DAPK1, DAPK2, DCDC2, DDR2, DDX24, DDX54, DEF6, DENND2D, DESI1, DGKE, DHFR, DHFR2, DLC1, DLG2, DLGAP1, DNAJA4, DNAJC12,
DNAL4, DNM1L, DNTT, DOCK2, DOCK4, DOCK8, DPYSL2, DPYSL4, DSE, DUSP6, DUT, DYNLT3, EBF3, ECM1, EEF1A1, EEF1A1P5, EEF1D, EFNB1, EHD2, EHD4, EIF4G3, ELF1, ELMO1, ELOVL5, EMB,
EMG1, EMILIN1, EMILIN2, ENG, ENPEP, ENPP1, EPB41, EPB41L2, EPHA2, EPHA3, EPM2AIP1, ERCC1, ERG, ESD, ESF1, ETS1, EVL, FADS1, FADS2, FAHD1, FARP1, FAS, FBXO10, FBXO4, FBXO45,
FCGRT, FDFT1, FERMT3, FGF13, FHL3, FLI1, FLRT2, FMNL1, FN1, FNBP1, FOSL2, FSCN1, FTL, FXYD2, FYB1, FYN, FZD1, FZD8, GALNT4, GAP43, GBP1, GBP2, GBP3, GCH1, GDF15,
GDF6, GFRA2, GIMAP1, GIMAP5, GIMAP6, GIMAP7, GINS3, GINS4, GJA1, GLG1, GLI3, GLYR1, GMFG, GNA15, GNAI2, GPA33, GPRASP1, GPX7, GRAP2, GRK5, GRP, GRPEL1, GRWD1, GSTM1, GSTM2,
GSTM4, GSTM5, GTF2F1, GTF2F2, GTF3A, GZF1, H1-1, H1-3, H1-5, HBB, HBD, HCLS1, HDAC4, HDLBP, HELQ, HELZ2, HIRIP3, HMGA2, HMGB1, HMGB2, HMGCR, HMOX2, HOXC9, HSD17B12, HSD17B2,
HSF1, HSPB8, HSPE1, HSPH1, HVCN1, IFFO2, IFI44, IFIT1, IFIT1B, IFIT2, IFIT3, IGF2BP1, IKBIP, IKZF1, IKZF2, IKZF3, IL1A, IL1RAP, IMPA1, IMPACT, INA, ING5, INO80B, INPP5D, IPO5,
IQGAP2, IREB2, IRF7, IRF9, IRS2, ISG15, ITGA4, ITGA5, ITGA7, ITGAL, ITGB2, ITM2A, ITM2B, ITPRIP, JAG1, JAK1, JAK3, JAM3, JCAD, JPH1, JUN, KATNAL1, KBTBD7, KCNAB2, KDSR,
KIAA1958, KIF15, KLF5, KLHDC7B, KLHL13, KMO, KPNA3, L3HYPDH, LARP6, LBH, LCK, LCP1, LCP2, LDAH, LDHB, LEF1, LENG1, LGALS1, LGALS9, LGALS9B, LGALS9C, LIMD2, LIPI, LPXN, LRATD2,
LRP4, LRRC8C, LUC7L, LYZ, MACF1, MACROH2A2, MADD, MAF1, MAN2A1, MAOA, MAP1A, MAP1B, MAP1LC3A, MAP1LC3B, MAP1LC3B2, MAP4K4, MAPT, MAX, MBNL1, MCM3, MCM4, MCM5, MCM6, ME1, METAP2,
MFAP4, MGRN1, MLH1, MLLT11, MMP1, MMP14, MNDA, MPHOSPH6, MPI, MPP1, MRC2, MRTO4, MSANTD4, MSN, MT1X, MT2A, MTCL3, MTERF1, MTG2, MTHFD1, MTHFS, MX1, MX2, MXRA7, MYB,
MYCBP, MYL4, MYO1G, MYOM2, NAP1L1, NAT10, NCKAP1L, NDUFAF2, NEFL, NEFM, NEGR1, NEIL3, NELL2, NES, NEXN, NFKB2, NGFR, NIBAN1, NINJ2, NIP7, NKD2, NKX2-2, NOLC1, NOP2, NOPCHAP1,
NOS1, NPRL3, NPTXR, NPY1R, NQO2, NR0B1, NRCAM, NRDC, NRGN, NSMAF, NTAQ1, NTNG1, NUCLEOLIN, NUDT10, NUDT11, NUDT15, NUDT16L1, OAS1, OAS2, OAS3, OLFM3, OLFML3, OPLAH, ORC6, OSBPL6,
OTX2, OXA1L, PAG1, PAIP2, PAN3, PARP16, PARVB, PBDC1, PCDH7, PCDHB13, PCDHB8, PCDHGB5, PCGF6, PCLAF, PCOLCE, PCSK2, PDCD2, PDCD7, PDGFRB, PDLIM5, PECAM1, PER3, PEX5L, PFDN6, PFN2,
PGAM1, PGAM4, PHF20L1, PHOSPHO1, PINX1, PIPOX, PJA2, PKIA, PKIG, PKN1, PKP1, PLA2G4A, PLA2G6, PLD3, PLEC, PLEKHO1, PLPP6, PLXDC2, PNMA2, POC1B-GALNT4, POLE3, POLR3K, POMP, POR, POU1F1,
POU3F1, PPDPF, PPM1F, PPT2, PREX1, PRKCA, PRKCB, PRKCE, PRKD1, PROSER2, PRR3, PRSS35, PSD4, PSG1, PSG3, PSG4, PSG6, PSG7, PSG8, PSG9, PTDSS1, PTGS2, PTP4A2, PTPN13, PTPN22,
PTPRC, PTPRN2, PTPRS, PTX3, PYHIN1, RAB33A, RAB34, RAB37, RAB39B, RAB3B, RAD18, RALY, RANBP3, RANBP6, RAP1GAP, RASA3, RB1, RBBP4, RBM28, RBM3, RCN3, RCSD1, RDX, RET, RGS10,
RGS19, RHOF, RHOH, RIDA, RIF1, RIN1, RIPPLY3, RNASEH2A, RNASEH2B, RNF141, RNF168, RNF26, ROCK2, ROR2, RPIA, RPL14, RPL22L1, RRAS, RRM1, RSL1D1, RUNX1, RWDD4, SALL2, SAMSN1, SARM1,
SASH3, SATB1, SCARB1, SCD, SDC2, SDCBP, SDF2L1, SDHAF2, SDHAF3, SEC11C, SEMA4D, SEPTIN1, SERPINB2, SERPINB8, SERPINB9, SERPINE2, SERPINH1, SET, SETSIP, SGTB, SH2D1A, SH3BP5, SH3PXD2A, SH3TC1, SIRPA,
SIVA1, SIX6, SLAIN1, SLC16A1, SLC18B1, SLC1A1, SLC1A4, SLC1A5, SLC26A2, SLC2A14, SLC2A3, SLC30A3, SLC34A3, SLC35G2, SLC39A14, SLC43A3, SLC5A6, SLC6A6, SLC7A11, SLC7A5, SLIT2, SLK, SMAD4, SMARCA1, SMG8,
SMPD1, SMPDL3A, SNX18, SNX33, SOD2, SORD, SOX1, SOX2, SOX6, SP100, SP110, SP140, SP140L, SPART, SPATA13, SPHKAP, SPN, SPRYD4, SREK1IP1, SRM, SSBP2, SSNA1, STAMBPL1, STAT1, STAT6,
STEAP1, STEAP1B, STEAP2, STMN3, STX2, SUGT1, SUV39H1, SYNE2, SYNPR, SYT1, SYT6, TAGLN, TCF12, TCF3, TCF7, TCF7L2, TELO2, TESC, TFDP2, TFRC, TGFB1, THAP11, THEMIS, THY1, TIMP1,
TIMP3, TIPIN, TK1, TMA16, TMCO1, TMEM245, TMPO, TMSB10, TNC, TNFAIP6, TNFRSF10A, TNFRSF10B, TNFRSF10C, TNFRSF10D, TOR1B, TOX, TOX2, TPM2, TPSAB1, TPSB2, TPT1, TPT1P8, TRAF3IP3, TRHDE, TRIAP1,
TRIM3, TRIM44, TSPAN7, TSPAN8, TSPYL5, TTYH3, TUBB3, TUBB6, TYMS, TYW3, UAP1, UBASH3A, UBN1, UBR7, UGT3A1, UGT3A2, UHRF1, UNG, UQCC1, UQCRB, USP11, UTP23, VAV1, VIM, VPS35L,
VRK1, WARS1, WAS, WBP4, WDFY1, WDHD1, WIPF1, XAF1, XPC, ZAP70, ZC3H12C, ZC3H8, ZC4H2, ZCCHC3, ZCCHC9, ZDHHC3, ZEB1, ZEB2, ZFPM2, ZNF605, ZNF655, ZNF703, ZNF711

Set: PMC7486119-elife-60637-supp1.xlsx-Up log2FC 0 5-Unnamed 1
Study: PMC7486119
